Organism: Homo sapiens
Source: miEAA, GO Annotations indirect mature

microRNAs (50):
hsa-miR-4729, hsa-miR-1285-5p, hsa-miR-6875-3p, hsa-miR-548f-3p, hsa-miR-340-5p, hsa-miR-496, hsa-miR-98-5p, hsa-miR-664b-3p, hsa-miR-548a-3p, hsa-miR-548h-3p, hsa-miR-548x-3p, hsa-miR-548aq-3p, hsa-miR-5696, hsa-miR-548z, hsa-miR-548aj-3p, hsa-miR-128-3p, hsa-miR-5088-3p, hsa-miR-494-3p, hsa-miR-664a-3p, hsa-miR-6505-5p, hsa-miR-548ae-3p, hsa-miR-130b-5p, hsa-miR-3671, hsa-miR-660-5p, hsa-miR-548ac,
hsa-miR-548ah-3p, hsa-miR-4659b-3p, hsa-miR-5692a, hsa-miR-548e-3p, hsa-miR-579-3p, hsa-miR-942-5p, hsa-miR-3163, hsa-miR-548bb-3p, hsa-miR-548am-3p, hsa-miR-5582-3p, hsa-miR-548ar-3p, hsa-miR-5583-3p, hsa-miR-548j-3p, hsa-miR-3127-3p, hsa-miR-616-3p, hsa-miR-6809-3p, hsa-miR-548d-3p, hsa-miR-4477a, hsa-miR-342-3p, hsa-miR-26b-5p, hsa-miR-548az-3p, hsa-miR-6756-3p, hsa-miR-4742-3p, hsa-miR-4659a-3p, hsa-miR-4753-3p

microRNA set: carnitine biosynthetic process (GO:0045329)
